Organism: Homo sapiens
Source: GTRD 20.06 (part 13 of 18)
Method: at least one ChIP-seq meta-cluster of the factor in the promoter, -1000 to +100 bp from the transcription start site

Bound genes, continued:
HAND2, CAMK2G, PLEKHM1P1, PCDHA6, AC079298.2, NRAV, DAB2IP, LRRC43, ENSG00000214003, ENSG00000283617, ENSG00000182531, BX323046.1, RNA5SP34, ARHGDIB, JRK, AC024267.6, AC012309.2, SLC8B1, ENSG00000279065, RPL32P1, BIRC6, MARK3, LOC646012, AC017104.1, WASF1,
AC025271.3, ENSG00000236963, AL451085.1, HIGD1AP13, RNA5SP439, ENSG00000230415, ANKRD29, MRPL30, SGTA, SUOX, AL121790.2, RNU6-229P, INTS9, AL022328.1, ENSG00000265794, ENSG00000255790, MANEAL, ENSG00000280744, APTR, ADAMTS17, HSPD1P12, DUS1L, ARMC1, ACAD11, TMEM97,
ENSG00000272305, AC092828.1, SRD5A2, AC009965.1, ENSG00000255642, HNRNPA1P19, RN7SL530P, CORO2B, FOLH1B, AC003992.1, PRSS16, PCHILR, ENSG00000258202, ENSG00000279022, ENSG00000116652, SLC35E3, TSC22D1-AS1, AL732314.6, PLPP6, ENSG00000249664, MTNR1B, SLC39A6, RNA5SP300, ENSG00000279642, THAP4,
SDAD1P3, SNORD115-31, ENSG00000279059, LINC02015, CXCL14, AC104411.1, SBF1P2, NPY5R, ZFC3H1, CALCRL, AC022447.2, SUGT1P4-STRA6LP-CCDC180, OR8K3, ENSG00000185041, ENSG00000240513, PRDM13, OR2H2, LINC02752, ADAMTS16-DT, SLAMF1, ENSG00000253590, CA14, GGA2, ENSG00000235888, ZNF431,
LOC101928682, ENSG00000280154, MED14, ATP6V1G3, EIF2AK1P1, ENSG00000236278, RPLP2P1, IPO8P1, TMEM221, AC068483.1, ENSG00000223993, PNRC1-DT, BRD8, ENKD1, SNORD83A, PPDPFL, PIK3R5-DT, LOC100420531, NETO1, FBL, MPC1, PPP4C, MT-CO3, ENSG00000255679, PDGFB,
FER, MRPL54, TLE1, OR52E2, TFB2MP1, AC023158.1, MTND2P38, MIR4632, OBSL1, HMGB1P13, CIB2, MIR589, RN7SL499P, P2RY4, MIR4275, AC008750.5, ENSG00000254465, LOC100133225, UBTFL6, AC004448.1, SH3GL1, EYA2-AS1, TIMM22, RLN3, LINC01149,
RNA5SP377, AC073288.2, THBD, GGA1, ENSG00000215909, RNU2-56P, ENSG00000251291, RNU6-618P, AC090607.4, AC109449.1, LINC00222, ENSG00000283619, EPHA3, PDPR, LOC100289518, AC009505.1, MIR1910, GLYATL2, RN7SKP209, ENSG00000278104, ENSG00000224361, LOC124904975, AP000282.1, RPF2, PPP2R5D,
AC112907.1, ENSG00000225236, CHL1, ZNF563, GPHB5, MIR3147HG, AC084365.1, INKA1, PTK6, AP005432.2, AC096708.2, HEATR6, ENSG00000224776, AC090398.1, ENSG00000259971, ENSG00000256925, GPR146, MON1A, RNU2-5P, CLMP, POLE4P1, RAB33A, RNU4-26P, ENSG00000248977, FGD3,
QRSL1P1, VHLL, AL590666.1, FAM222A-AS1, ENSG00000234406, PRAC2, TFAP2C, PCYOX1, PSMC1P8, LINC00471, AL596442.2, ITSN2, PHOX2A, WFIKKN1, CTCF, AC092966.1, RNU4ATAC6P, JAML, ENSG00000249013, ENSG00000256963, CSAD, CATSPERZ, RPL13AP16, RNA5SP386, OR5AK1P,
AC113608.2, INTS14, ARHGAP27, SERPINH1, AL354949.1, ARHGEF19-AS1, RNU6-1311P, NR2F1-AS1, ENSG00000253102, RPL7P48, PAPSS1, RPL7AP82, ENSG00000275540, BTBD18, LOC100133316, LINC01449, ENSG00000276514, ABHD14A-ACY1, ENSG00000239527, AC016831.6, GOLM2, LOHAN2, RNA5SP117, ZER1, NUP205,
ENSG00000250835, COG2, ENSG00000280190, SOCS2-AS1, LOC100421201, RNU7-71P, AL136234.1, PSMA5, MYCBPAP, KIF21A, SLC30A6-DT, LOC100286962, C12orf56, ENSG00000111671, RNF207, DLL1, AC005253.1, LOC100128770, IL1R2, ZNF407, ENSG00000237166, ENSG00000267558, RNU12, IGHV3-38, PLXNB3,
DNAJA1, EXTL1, RNU7-120P, RC3H1-DT, ENSG00000225689, MORN1, LOC124904686, TROAP, H2BC21, DGCR10, KIRREL1, ENSG00000240520, PARP11-AS1, POM121L13P, MIR744, AC079248.1, RBMS2, ENSG00000279775, MMP13, ENSG00000225355, DLGAP1-AS3, ENSG00000237008, STX16, MIR34AHG, CLPTM1L,
ENSG00000267661, ORC5, ENSG00000243609, ENSG00000248740, GCA, GLDC, ENSG00000271889, ZNF71, DRC11L, ENSG00000260742, LOC100128362, SAP18P1, MIR1266, RHOD, ANAPC2, CSF2, LINC00908, FAM25EP, MED31, ENSG00000272367, ENSG00000259205, AC011461.1, ARL2BPP5, MTND6P11, ENSG00000273784,
CCNH, OLA1P2, MPV17, ENO3, ENSG00000279789, HMGCR, WEE1, AL354810.1, LOC105375166, MDM2, AC023509.3, AC090260.1, KLHDC1, NENF, ENSG00000256196, AP001372.1, HMCN1, AL158801.3, LSM2, CLC, ENSG00000230515, MIR4526, ENSG00000237026, MYEF2, ERF,
IGF2BP2, AC008406.1, RN7SL446P, ENSG00000229892, MNS1, ENSG00000269761, BCAP29, ENSG00000241098, MIR7843, ENSG00000267125, ENSG00000283338, MYBPH, RNPS1, NTNG1, ENSG00000260012, AC087276.2, DEFB124, ENSG00000265168, ENSG00000251142, STRN, AC105390.1, ENSG00000278009, LINC01998, ENSG00000255159, AP000347.2,
RNU6-374P, LINC02670, AC135507.1, ENSG00000254944, ENSG00000279330, AP001363.2, AC006960.3, TSNAXIP1, C14orf93, ABCA1, NCALD, MYOCD-AS1, ENSG00000259132, CTXN1, ENSG00000258626, STMN1, TCF7, AC104574.2, KIF20B, SNORD53B, AL136114.1, RNU4-41P, PLA2G5, ENSG00000250244, BMP4,
MARCHF9, ENSG00000249096, RANBP1, AL359881.3, AC129510.2, LRRN4CL, RPL23P3, NXT2, KIAA0825, WRNIP1, SPECC1P2, EPDR1, MIR6777, ANK3, C3orf52, HDAC1P2, TAF4, CACNA1E, AC108102.1, RPL26L1, APBB3, ENSG00000231822, MIR6775, ENSG00000232504, ENSG00000206192,
TDRG1, AC093591.2, MTCO2P25, MIR219A2HG, RNU6-946P, AC015540.1, AC032011.1, DNALI1, ENSG00000269471, CLGN, AL672277.1, UNC13D, ENSG00000236240, ENSG00000270259, AC010745.3, LINC02103, INSM2, SNORA70F, OR8B4, PET117, PRF1, ATOH7, FAAH2, AC118758.3, MIR557,
ENSG00000212994, CFAP44, LAMA1, DIMT1, PELATON, AP001360.1, AC007349.3, ENSG00000256211, GALK2, RPL31P37, AC009955.3, LINC00951, ENSG00000213026, AL357673.2, ENSG00000227097, PIWIL4, MIR5588, ENSG00000234690, LOC124900285, LINC01767, ENSG00000254502, ENSG00000228265, MPZL3, GPC1, DPH6-DT,
ENSG00000235424, MTERF1, ENSG00000277568, ENSG00000251735, LOC105375303, MIR3160-1, LINC02476, RPGRIP1L, CLDN8, OR4E1, CD99, AL121672.3, AC009432.1, MCM6, FILIP1, ZNNT1, BAIAP2L2, AC003092.1, ENSG00000225672, H2AC8, EVC2, ENSG00000254518, PACRG, GPBAR1, INS-IGF2,
CELF6, KRT18P32, LINC01790, ENSG00000264031, SRSF5, ENSG00000220515, PMS2, ENSG00000245281, AC064807.3, AMOT, SF3A2P1, ENSG00000279220, DUSP13B, RPL7AP70, CCDC74A, LOC100419615, MIR3921, MIR105-2, SLC30A4, ENSG00000221406, COL15A1, IGHVIII-67-3, CDCA7P2, DUXA, GNL3LP1,
ENSG00000263369, LEAP2, HSD17B2, STARD5, RPL27AP2, RNA5SP430, AC023830.3, Z82244.2, ENSG00000279093, GABRB1, SLIT1, LCN8, VKORC1, AC010280.3, GAS2L1, LOC105377603, GLP2R, AC068389.1, SIGLEC15, ENSG00000256971, CERS4, AP1G1, ZNF92, ENSG00000241438, RNU4ATAC4P,
AL355482.2, CHN1, CXCL3, ENSG00000231801, LINC00881, ENSG00000260923, ENSG00000280120, KRTAP9-2, ENSG00000253894, ENSG00000225185, ENSG00000267570, ADAP2, MID2, NRM, RPL37P13, RPL31P25, TMEM244, FKBP15, AMN, AC080038.2, AIDA, ENSG00000226420, IFT43, RNA5SP306, CHD2,
RFX2-AS1, LY75, PDGFC, ENSG00000178882, OR11K2P, GMPR2, E2F4, TNFRSF18, NDNF, NLRP3P1, AL121992.3, LINC00499, RTN4RL1-AS1, ENSG00000205361, AC110760.1, HSD11B2, GABRG2, U2AF1L4, ENSG00000237211, DOK7, CELA1, NSRP1, NEURL1B, AC093503.2, SSTR5,
SERPINA6, ADCK2, ENSG00000231466, CHIA, SCO1, AC012339.1, ENSG00000257800, RNU6-431P, RPL14, DCUN1D2, RIMS2, PRSS30P, TRAF5, SNORA17B, ENSG00000248528, ZNF615, CCL13, ENSG00000183055, RNA5SP512, FUNDC2, ENSG00000225690, LINC01609, NUCB2, RNU5A-3P, LOC100132834,
MIR550B2, CRTC2, STING1, OR5AP2, SCARNA4, ENSG00000278862, AP003059.2, AL137071.1, CSE1L-DT, MFAP3, LOC124903436, ENSG00000224497, GPLD1, SEC63P2, ZNF354A, AC009271.1, CLHC1, KPLCE, UBTFL10, ENSG00000280363, AC079910.1, PDE11A, ENSG00000248127, RNA5SP247, DUOXA1,
RN7SKP8, KLK6, ENSG00000237373, KRT8P50, UTP4, NOSTRIN, AC073657.1, AC115989.1, LINC00972, CDCA4P1, AC010997.5, LINC02777, P2RY11, TSPAN19, RMND5B, LINC02108, IRGQ, ZNF736P10Y, AC025038.1, H2AC9P, KLHL9, GNLY, LOC124904972, AC007879.1, ENSG00000249846,
SPP1, RHPN1, RPSA, INMT-MINDY4, CENPH, ENSG00000213488, PSPH, S1PR4, SPAG7, ENSG00000242365, ENSG00000267561, ENSG00000254086, ENSG00000166104, SPC24, ENSG00000224357, NEK6, PIERCE2, RNU6-991P, RN7SL284P, ADH6, FAM86MP, IGFN1, ENSG00000258537, H3C12, CWF19L1,
MMP27, ENSG00000278952, ARFGEF1-DT, QRICH2, AC109462.3, ENSG00000226564, MPLKIP, CYP27A1, ANP32AP1, AC011243.1, ENSG00000187589, LINC02746, PRMT5-DT, ARPC1BP1, WFDC13, LOC124902479, KRTAP10-4, ENTPD3-AS1, RAD1, ENSG00000255318, GSG1L2, VWC2L, SENP7, SLC17A7, AC018638.7,
STYXL1, ENSG00000234814, ENSG00000276332, FOXP4-AS1, DEDD2, NCOA3, KHDC3L, ENSG00000266774, ENSG00000274832, ENSG00000237701, AMPD3, AC022884.1, RBPJ, GALNT11, TEX26-AS1, AC025475.1, SNORA4, LINC01164, TGIF2, HPF1, ENSG00000232568, LINC02412, OR5AC4P, VWCE, ENSG00000219273,
PRR5, AL355922.4, ENSG00000255533, RNA5SP108, ENSG00000228323, MCM10, YIF1B, MACROD2-IT1, OR13I1P, AL353803.2, ENSG00000229204, RRP9, KHSRP, PAQR4, AC024603.1, AC090206.1, IL13RA2, AC136475.9, FTH1P2, KRTAP3-3, ENSG00000256287, ISG20, ENSG00000278106, HHEX, ENSG00000224669,
DKK3, AC026470.2, AKIRIN2, MRGPRX12P, MIR5682, LINC02950, AC008060.2, ITPKB-IT1, CFAP100, MIP, RN7SL775P, RRAS2, EVA1C, SH2D4A, AC104823.1, LINC01600, ENSG00000273942, DDX18, RBM19, LGALS3, ENSG00000280248, MIR2053, KIF3AP1, ENSG00000271536, GIPC2,
AC025465.2, RYR2, RPS26P49, LOC100533643, SYAP1, MIR28, ZNF181, AC020634.2, RPS26P23, AC124861.1, ENSG00000283342, AL390961.2, KCTD18, AC108066.1, TTC28, TMEM266, OR10P1, MT-RNR1, UGT2A1, ENSG00000218198, AC108063.1, ENSG00000213148, KRTAP5-14P, ENSG00000230929, ARL14EPL,
PPIL1, SDHAF2, ENSG00000176243, MSRB2, MTCH2, ZNF594-DT, ENSG00000236156, RN7SL211P, CD200R1, MIR3977, OR1D4, ARHGAP8, ANK2, TNFRSF4, TM4SF4, ENSG00000236731, FMR1-AS1, ENSG00000280104, ENSG00000248884, STOM, KY, CAPN10-DT, ENSG00000228154, ENSG00000243744, RNF114,
ENSG00000280255, ST3GAL2, NHLRC2, TBC1D15, ASB9, RN7SL861P, TM9SF2, RPL6P7, RNU6-22P, ADAM28, PSMA4, ENSG00000256825, RARB, ENSG00000229594, AC009065.6, MRPS7, AC006076.1, AC125603.3, LDC1P, MIR1295B, SCN2A, AL049612.1, ENSG00000183122, SYTL1, ENSG00000255207,
ENSG00000205971, RNU6-163P, SELENOO, CAPNS1P1, ENSG00000202217, ENSG00000272679, EFHD1, CLPS, ENSG00000220937, ENSG00000187762, SCARNA15, LOC100533706, ENSG00000283430, FOXD2, AC018410.2, IGHVIII-2-1, PUS7L, TRAJ3, MIR3136, AC095057.2, ETNPPL, LINC02784, MAGEB18, CACNG3, AC090241.3,
ADAM33, PAK1, TRBJ2-2P, ENSG00000281248, SNUPN, ENSG00000236431, ENSG00000241022, SLC2A4, RYK, ENSG00000231600, TMEM246-AS1, AGBL2, PSMD12, AC005180.2, TRAV39, ENSG00000283376, ENSG00000231503, LONRF3, MST1R, AC011507.1, RPSAP21, ENSG00000232909, FXR2, ENSG00000242267, ENSG00000255045,
SPATA31J1, BIRC7, TLE4, OR10G2, ATOH8, CIBAR1-DT, ZSCAN5C, INHBE, ENSG00000237753, FOXN1, C7orf57, TAAR7P, ENSG00000227832, NUDT4, ENSG00000233529, IL17RE, RNU1-73P, CEP76, P4HB, NSUN6, AC022966.1, KBTBD11, ENSG00000279790, SMLR1, NBPF17P,
CDH24, ARAP3, PIN1P1, KLC3, AC023202.1, TEDC1, POGLUT2, ENSG00000279522, ZHX2, ENSG00000279315, MED6, SAE1, RNA5SP166, ENSG00000253618, VTI1B, ENSG00000226032, AP005899.1, ENSG00000150076, ENSG00000260131, ENSG00000237130, PRDM11, UBL5, SDR39U1, AKR1B15, LINC01584,
ENSG00000280307, ZNF2, AP001972.2, SPACA7BP, RBMS3-AS1, ATP8B1, AL132640.3, TOPAZ1, ENSG00000227491, ENSG00000226659, RNU6ATAC37P, B3GNT2, MIR4462, GLRX5, ENSG00000227728, CCDC17, RPSAP49, ZSCAN21, ENSG00000270367, CYP3A54P, NAPA, ACTN1-DT, CASP4, MTA3P1, PPP6R2,
GORASP1, KHK, LOC105371401, LINC00558, FUT5, ENSG00000228757, AC112503.2, MS4A1, ENSG00000227072, RNU6-1128P, ENSG00000231859, ENSG00000253428, ENSG00000271332, RNU6-849P, MCM5, METTL22, ZNF557, RNU6-1112P, NSUN4, RNU6-483P, RNU7-60P, MIR5088, RTN4, TUBB1, AC090109.1,
LINC02289, RN7SL326P, SIX5, ENSG00000230398, ELMO1-AS1, EIF3B, SCUBE3, GATD1, KRIT1, HSBP1L1, TMEM119, CLASP1, ATXN1L, SRSF12, RN7SL679P, NAALAD2, ENSG00000254708, MAZ, ENSG00000267142, KRT73, DNAAF3, MTCYBP41, AL162399.1, TRAPPC2, NBPF9,
ENSG00000248702, ENSG00000223653, TRGJ1, MRPS12, TPD52L1, ZMYND10, ADI1, MPPED2, PPP1R36, SEC24AP1, IGSF23, E2F7, ENSG00000279543, LIN52, MIR3198-1, ZNF436-AS1, THBS2, ENSG00000270252, POU4F3, RPS15AP34, ENSG00000261190, LINC02425, DNAJC7, ECI1, AC027277.2,
AC135895.1, UGT2B11-AS1, ENSG00000271656, SNORA32, RN7SL448P, SCRN3, ZFAT, ENSG00000258680, PHACTR4, PAX7, APOB, ENSG00000230764, TSLP, AL139407.1, LOC100422497, BICRAL, H3P25, LOC100533622, ATP2A1, RPL9P13, GDI2P2, MIR4492, ENSG00000280177, TXNDC11, ENSG00000268088,
CCDC30, TUBAL3, AC007389.5, STK10, AL390774.2, AC008115.3, CATSPER2, MAGEB16, OXNAD1, ENSG00000264150, AL645608.8, ENSG00000188223, ZNF224, AC093510.2, ENSG00000217801, RNU6-417P, CXCL6, CIRBP, AC007014.2, NOMO1, DPY19L4P2, MIR3689B, RPL7AP33, MIR5091, PPFIA4,
IGLV10-54, BRSK2, CEP164P1, C2CD5, TMEM184B-AS1, AKR1B10, FAM133A, AL592301.1, RN7SL760P, LIN28A, DUOX1, PDE7B-AS1, ENSG00000258107, ENSG00000277496, ANKRD2, ISL1-DT, C1orf216, IQCJ-SCHIP1, TRIM6, SPINK13, JAKMIP2-AS1, CWC25, MTHFD2P2, PDLIM2, CLMN,
ENSG00000279497, HSPA8, ENSG00000279319, ZNF474, CCL2, MCMBP, ENSG00000230320, ENSG00000242951, DBF4P2, NPTX2, LOC100506474, CENATAC, EXOSC5, AC073311.1, AF001548.2, DPY19L3-DT, MUCL1, MIR548Q, MIR126, ZBED3, ZNF367, MARCO, ENSG00000277948, SRSF9, ENSG00000226041,
ENSG00000279590, ENSG00000238188, VIL1, ENSG00000224460, ENSG00000278334, ZNF785, ATP1A1-AS1, IPCEF1, ENSG00000244031, LINC00940, ENSG00000225293, FSTL4, PDX1, ENSG00000250850, AC012186.2, NOL11, RNASEL, AL157700.1, MIR6737, DDX5P1, LOC124906209, RDX, AL022313.3, WSB2, DENR,
ENSG00000259827, SNORD114-31, MGP, FAM131C, VN1R2, SOX13, RNF212, AC126768.1, AC006458.1, C8B, ENSG00000258690, SNRPD3, KLHL8, ENSG00000267157, ENSG00000217195, CD5, RANBP6, METTL1, DNAJC9-AS1, FMC1-LUC7L2, ENSG00000278382, UCP3, ENSG00000216802, ENSG00000279907, ENSG00000131982,
RPL21P60, LOC100130137, ENSG00000280073, ZNF254, AC079380.1, LINC02727, ENSG00000267708, ENSG00000226666, DCAF8L2, LOC124906195, RPL21P91, LINC00294, LINC02160, USH2A-AS2, ENSG00000249255, DLG1, ENSG00000230155, UBE2L5, AMOTL2, OXSM, LINC02548, LOC124900207, ADAMTSL5, ENSG00000224059, DPY19L1,
ENSG00000273734, NDUFS1, ENSG00000250620, ENSG00000252989, NCAPH, RECQL4, ENSG00000229299, AGO3, ENSG00000229016, ATP6V0E1P4, ENSG00000223599, PEG13, ENSG00000223908, ENSG00000235871, NR1D1, ZNF324B, PPOX, SNORD37, ENSG00000280082, ENSG00000277438, AP2M1, RPS17, EIF4E, RN7SL176P, ENSG00000227738,
ST8SIA6-AS1, AC092435.3, LOC124900204, ENSG00000248949, SLC18A3, AL360268.1, RN7SL689P, HSPG2, MIR548AS, ENSG00000250256, NUP188, LOC105376440, ROS1, DMBT1, ENSG00000214067, ENSG00000230310, ENSG00000128438, ENSG00000258595, IL1R1, PARVG, LOC104613533, RNA5SP78, HOXD11, ENSG00000217488, ENSG00000204403,
ENSG00000260782, GARNL3, RRP36, OR52P1, ENSG00000235729, RAD51AP1, FAU, COLCA1, ENSG00000257359, ADAM32, AC079915.1, AC133106.1, AC120053.1, AC073359.2, OR4G3P, PGAM1P13, RNU4-60P, AP000777.2, TNC, Z69720.1, SERINC5, SLC52A1, CDKAL1, ENSG00000240458, ARG2,
ENSG00000154874, AL117348.1, ZFTA, LINC02522, MIR6841, TDRD1, AC254629.1, LINC01028, TPSP1, C2orf80, SIPA1L2, MT1G, FAM194C, KLC2, SLC30A6, AP001615.1, LOC101927690, SPTBN4, EIF1P4, LAX1, ENSG00000228687, LINC02434, RNU6-1087P, GFOD1, RN7SL67P,
POU2AF3, TMEM192, TLK2, ENSG00000279160, HEXA, ENSG00000267597, DRD3, PPAT, MAGEA12, C19orf67, AC115618.1, PDZD7, AL161785.3, SLC35A4, ENSG00000280034, CBX2, ENSG00000230322, ENSG00000259122, LINC01728, ATP6V0E2-AS1, TTC7B, ENSG00000256222, ENSG00000256810, GET1, OSTM1,
CRYAB, DIS3, PUSL1, VN1R53P, RNU7-94P, ENSG00000215878, DLAT, HRAS, MIR4498, AF001550.1, AC245140.2, FRY, MTCYBP43, DHX9, H2BC5, BTBD7, MIR4797, HMGN5, ENSG00000259562, EPHA10, TYW2, SLFN13, CPA1, AC103996.3, CLEC2A,
C2CD2L, PSD4, ENSG00000252569, AC008736.2, ENSG00000229338, MIR548BA, TMEM132C, TOR1B, TRAV41, RNU6-1127P, RNF112, TMPRSS13, ENSG00000243116, AC092069.1, CPXM2, PPP1R35-AS1, RBM20, ENSG00000244065, STK17B, PXMP2, RN7SL244P, RPL26P22, TRIM51G, PCCB, CBLC,
BNIP3, YAP1, AC007314.1, LYLDT1, RN7SL47P, SNORD114-6, BCL7A, LOC283299, ENSG00000283273, DPP10-AS1, ENSG00000279533, MTRF1L, MFSD2A, REDIC1, ZNF589, ENSG00000249116, AC105429.1, H2AJ, OR7G1, ENSG00000267097, B3GNT4, AC007333.1, LHX2-AS1, AL592295.4, FGF14-AS2,
CROCC, ENSG00000226425, FAN1, ENSG00000249288, TRIM33, ENSG00000279014, EIF4EBP1, MIR4305, AC239803.1, GGTLC1, AC131009.2, ENSG00000230300, EWSAT1, ENSG00000248457, UBR4, ENSG00000251461, CD99P1, SCARF2, ENSG00000242759, ASS1P11, LOC112268173, UQCRFS1-DT, LHPP, STAT5B, ENSG00000229766,
JRKL, LOC100288241, OR10J5, FKBP4, ENSG00000278991, ENSG00000280404, FAM78B, ENSG00000251623, H3C8, RNA5SP200, AC068790.2, CENPC, LASP1NB, RNA5SP186, VN1R103P, ENSG00000234233, MUC17, MTCYBP14, MIR4261, LOC102724087, ENSG00000234323, VIPR1, ENSG00000213264, RNU7-25P, ENSG00000274310,
JARID2, LOC100133252, RPL7L1P2, NFU1, SYNGR4, RP1L1, CIMIP4, AL603839.1, ENSG00000225347, ISM1, AC020910.2, LINC01514, ENSG00000213484, AP007216.1, USF1, AGPAT3, RPSAP52, AFAP1, RNY4P37, ENSG00000270727, ENSG00000279482, PTGES3P4, ENSG00000259066, GORAB-AS1, ENSG00000233847,
AC097639.1, RN7SKP292, ENSG00000228236, ADD1, ENSG00000278892, AP003086.2, SEL1L, ITIH4-AS1, TAGLN, SP7, CRYBA1, AC005901.1, ENSG00000254527, ENSG00000214593, CLPTM1LP1, MIR107, RAB7A, ASS1P10, DENND3-AS1, SOX10, OR2I1, RPL26P29, TXNDC16, ZFP2, ENSG00000233836,
LOC107984643, TRAF2, SAP30BP-AS1, CDHR5, ENSG00000240777, ENSG00000270688, CCNY, MBNL1-AS1, IGHVIII-26-1, GPKOW, LOC105375614, LRRC2, MIR4697HG, MAP2K2, MATN2, AC011498.6, SERPINB8P1, LPCAT4, LOC107986951, ENSG00000261234, MTA2, AC012038.2, ENSG00000256377, LOC124902079, POLR3K,
MIR877, ENSG00000249849, ENSG00000274800, AKAP13, TAL2, SLC39A13, ENSG00000261635, GHRH, ENSG00000248751, ENSG00000228519, FOXB2, ENSG00000275201, ENSG00000250174, ENSG00000231345, ENSG00000224614, SPATA17, RNU7-165P, TIMM23B, ENSG00000269800, AQP7, RNA5SP292, ENSG00000236580, OR2A14, LCMT1-AS1, ENSG00000249741,
AL592071.1, AC005725.1, ENSG00000240919, NEK8, RBM22P3, AL365318.1, ZNF469, ATP5PO, UBTFL9, PPIL4, AC007671.1, GPR141BP, AC026950.2, MTND5P19, LOC124903233, G6PC3, ENSG00000280028, ENSG00000261620, ENSG00000235363, CEP83, ENSG00000257526, AC096540.1, AL356361.2, AC124283.1, IGHV3-71,
AC109464.2, ENSG00000250500, CHRNA4, ENSG00000257720, LOC105370941, C21orf91, AC113146.1, MGAT4D, PPIAP57, MIR378H, ZNF691, ENSG00000218233, RNU6-828P, CRB3, RNU6-938P, ENSG00000181705, PLAG1, RNU6-839P, ARHGEF26-AS1, MYF6, ENSG00000230039, ACVR1C, SMUG1, COA3, AEN,
RNU7-20P, CYLD-AS2, FANCI, LINC01730, RNU6ATAC39P, FBXL12, SPOCD1, RBP7, AC016556.1, CIMAP1D, ENSG00000228081, HOXB4, ZEB2P1, ZFYVE9, CCK, GRM3, AP1B1P2, LOC100420532, TRIM67, ENSG00000233304, LINC01115, LINC02798, USP30, ENSG00000250384, CIAPIN1,
HRNR, CDH2, HCST, ENSG00000256950, RN7SL79P, EEF1A1P16, ENSG00000224570, RN7SL683P, ENSG00000214908, PLPP4, OPRM1, ENSG00000278217, ENSG00000236105, SPAG16, ZNF543, MAP4K5, PRR5-ARHGAP8, ENSG00000257878, SCN4B, LINC02633, AC012368.2, MIR2117HG, AC068790.5, NDUFB4P8, NBPF20,
ENSG00000249305, HRAT17, ENSG00000215900, ENSG00000258535, CISH, ENSG00000243694, ENSG00000220347, CYP4F3, NAMPT, MIR3646, WFDC21P, IL24, AC104564.5, RNU6-45P, UCHL3, AC010536.3, AC007922.1, MT-TM, MTND4LP10, MED1, OR11H4, ENSG00000254120, ENSG00000223519, ENSG00000266184, PPL,
PGM3, KF456478.1, EPN1, ENSG00000230400, ENSG00000267986, LOC124904544, AC012322.1, FKBP1B, RNU6-226P, ENSG00000250725, C20orf96, DHRS9, RNU1-109P, CDK3, HECTD3, ENSG00000223797, AL391497.1, ENSG00000271113, SF3B3, PRKACA, AC111170.1, BNIP3P4, RP9, AL121759.1, COL25A1-DT,
ENSG00000232709, CHRDL1, RN7SL82P, EEF1A1P36, SLC50A1, ENSG00000237319, SDHC, SOBP, ST6GALNAC2, AC073896.4, AC090193.1, AC022400.4, ENSG00000283263, AL121988.1, HOXD9, ZNF737, ENSG00000279332, AL161729.2, ZNF252P, CNTLN, DAPK1, SGMS1, RRN3P1, BNIP3P45, NHERF2,
MIR199A1, LINC02652, EDNRA, ENSG00000237831, SLC44A3, SLC7A14, LOC105373352, SALL4P1, SNORD127, AC108727.2, UBXN2A, TSPAN12, FBXW2, ABALON, KANSL2, IFI6, G3BP1, AC090510.2, LINC01638, KRTAP1-5, MIR4637, NYAP1, LOC100421674, ENSG00000229152, VGLL3,
CHCHD5, ENSG00000270411, RNU2-28P, MIR1225, AIFM1, FBXO41, RNF148, LINC02154, USP48, MIR3935, PTPRH, BAG2, CARM1, AC020658.5, GLI1, UEVLD, SORT1, ENSG00000248587, LINC01477, RNU1-62P, ENSG00000261666, MFN2, C5orf24, ENSG00000232487, ENSG00000237643,
AL161729.4, ENSG00000272994, URGCP, AL157884.2, SNRPC, LINC02590, PIN1, ENSG00000262048, PLXDC1, COQ3, MTCO3P27, OSBPL3, PEX5L-AS2, UBE2D3, THRAP3P1, AC008764.3, INSYN2B, GUK1, CUBNP3, TBC1D19, ATP5F1BP1, ARHGAP42, AC020922.3, ENSG00000272410, ENSG00000226098,
ADPRH, AL354892.3, AC008522.1, ENSG00000236021, AL031429.2, RNU6-426P, SQSTM1, ENSG00000254812, ENSG00000252574, RPL12P8, ENSG00000253917, ENSG00000224232, LOC124900199, ENSG00000276678, SNORA80B, ENSG00000247311, AP002812.2, LINC00685, AC021237.1, USP15, ENSG00000224043, ENSG00000256448, DNER, ATP1A1, AC078882.1,
ENSG00000253180, AL353150.1, ENSG00000283162, SNORD11B, CCDC33, DDX60, AL353689.2, LOC124900362, ENSG00000240281, FABP7, ENSG00000259637, LINC02052, LGALS2, ENSG00000172186, ENSG00000270542, ENSG00000274525, TXNRD3, SCNN1D, SPATA16, CBX8, AC135782.2, SNCB, AC005392.3, ANKK1, RETNLB,
RN7SL152P, CYP7B1, SPIN3, NDUFA3P2, NRN1L, YBEY, RASSF8, CYP2U1, RPL17P52, ENPP7P14, SCRG1, GFRA4, ENSG00000228252, FOXO4, CAB39, ENSG00000271576, UFSP2, ENSG00000277766, KCNG4, AC074286.1, AL391095.3, ENSG00000229539, CAPN10, ZNF761, DKFZP434A062,
ENSG00000278864, AC107886.1, H2AC1, LRRC38, PDXK, ZNF354C, MIR3183, C12orf42-AS1, DBI, MIR1255A, GAPDHP36, AL390816.2, ENSG00000214144, DOCK10, LOC101927413, HEMK1, ENSG00000227133, AC087518.1, VN1R25P, SNORD69, PPM1E, TMCO1, VN1R18P, GRIA1, RNASEH2B,
IGLV4-60, AL121772.2, ENSG00000250914, PLA2G12B, FAM222A, RN7SL387P, PELO-AS1, ZNF397, RAB2B, ENSG00000203395, ENSG00000238257, AC006262.3, TIMM44, MCC, EPHX1, SNX22, EMP3, ENSG00000213210, AL357793.1, RAB31, LINC02518, AL365330.1, ENSG00000260861, ENSG00000278408, ENSG00000233716,
NPSR1, CHCHD3, MISFA, RNY1P9, ENSG00000267384, ST3GAL3, FREM3, PTGR1, ENSG00000271216, RN7SKP285, MIR302E, AL049648.1, NFATC2IP-AS1, DYNC1LI2, AC091179.1, WDR45B, ENSG00000238042, LINC03015, SAMD12, EXOC8, ENSG00000258990, AL080284.1, WDR7-OT1, FAM133B, LINC02453,
BAIAP2, ENSG00000254199, PLPPR5-AS1, ENSG00000272692, ENSG00000236053, AC098657.2, LINC02309, AC073575.2, LAMA3, ENSG00000238755, ENSG00000229616, FAM219B, MDC1, ENSG00000235043, GMEB2, AC005100.1, MBL1P, PRDM9, AC108449.1, RN7SL322P, COL14A1, OR5M9, ENSG00000261821, L3HYPDH, ADAM7-AS2,
HLA-DQA2, ENSG00000224816, LINC01289, AC093732.1, ATP6V1G1P5, MSANTD2-AS1, PEG3, ENSG00000266707, NDUFA6-DT, REPS2, AL049874.3, IGFBP5, FMNL2, RAB5A, MMP12P1, BCL6B, LOC651644, ENSG00000250411, SLC30A5, SYCP3, OR12D2, LINC00272, SLC25A3, CDC25A, RNU6-648P,
RPS12P29, AC009137.1, LUZP4P1, SPINK8, EXOC3L4, ZNF791, AC022706.1, SMAP1, ENSG00000227245, LOC124900397, STMN2, IMP4, RRS1-DT, SPOCK3, AL133387.1, IGF2, RPS3AP23, ENSG00000250938, ENSG00000264655, PSMB3P2, DOCK3, RN7SKP46, LOC100289230, SCYL2P1, ENSG00000213574,
VSIG10, FYN, H4C13, MIR324, ENSG00000258825, SNORD115-3, AL499627.1, KRTAP2-4, DDX43P2, PRIMA1, ATP5F1AP1, WDR5, ENSG00000267422, ARL14EP, RNU6-1261P, ASPG, LINC01291, ENSG00000281635, PCNX2, ENSG00000261595, AC016813.1, MIR6754, PPARGC1B, S100A1, RPL22P20,
ENSG00000233203, ENSG00000229437, XAB2, RNU7-130P, ACP7, ENSG00000264148, CD109-AS1, PRRT1, RNU6-553P, RFC3, SMG1P7, AP001172.2, ENSG00000263798, ZNF699, NLRC5, AC023310.4, ENSG00000237217, RNA5SP349, MIR4279, MRGPRD, FSIP2, ARSL, MPC1L, TIMP2, SDF2,
LINC01722, AC005014.2, ENSG00000253887, SLC66A3, SLU7, ENSG00000226580, LOC124900241, AC108463.3, ZC3HAV1L, ZSWIM4, ENSG00000213393, OR52B5P, LINC00641, MIR3173, SLC22A16, LOC107985222, PMEPA1, ZNF714, RN7SL204P, ENSG00000271338, SHH, SLITRK6, AC090970.2, AC006111.2, ENSG00000234928,
AC114546.2, ENSG00000248336, WDR75, LOC105373440, ZMPSTE24, MAN2A2, CHRNB4, ENSG00000227864, NUMBL, DDX39A, RNU6-1119P, ENSG00000236900, ZMYND11, PPIC, ZNF652, ENSG00000244730, TCEAL4P1, ENSG00000240751, AC135371.1, TMEM185A, CKAP2L, ENSG00000219039, RNU7-115P, SELENOTP2, NREP-AS1,
HNRNPA1P29, ANO1, VN1R90P, NOB1, AC012170.2, ANKRD36C, MAD2L1BP, LOC124900524, ENSG00000258033, AF131215.4, AC103726.2, STK4-DT, IGHVIII-13-1, ENSG00000234121, H3C7, ECHDC1, AL590068.1, ENSG00000249829, ENSG00000242307, LINC02502, ENSG00000248761, KLK10, FAM225B, ENSG00000226149, RPL32P3,
TMEM38A, PIK3C2A, RNA5SP144, DENND1B, AZIN2, AL161782.1, ZBTB10, PRR32, RBBP6, SNORD42B, AC002128.1, FFAR4, LOC105372266, TRAV7, MYRFL, STAT3, OR52N2, ENSG00000228750, FARS2-AS1, LINC01069, ACCSL, CLIC6, LINC00301, AGR3, FLG,
HSFY1P1, PDE1B, TUBB8P11, CBY3, PLA2G1B, LCE3B, ENSG00000282034, ING1, ENSG00000227952, AC027682.2, ZNF414, RAMP2-AS1, SNORD114-16, TMEM154, ENSG00000254387, ENSG00000230614, RNU6-168P, DHRS3, ENSG00000227173, GLRX5P3, GABRR3, ENSG00000215105, ENSG00000219491, BATF, EMID1,
SLC37A3, RNU6-799P, PIH1D2, BPIFB9P, ITGB5, ENSG00000256347, PDIA6, TRNAU1AP, AL136322.1, ENSG00000255339, AC069234.1, MKNK1-AS1, CCDC152, ENSG00000256164, AC018558.1, S100P, LOC124904441, ENSG00000182722, EXOSC1, SNTG2-AS1, ENSG00000182621, KCNJ2-AS1, WDR62, IL7, AC060234.3,
ENSG00000236592, ENSG00000240036, SMC3, C2CD2, AC096536.2, DDX19A, LSAMP, MIR3165, AL391704.2, ENSG00000249985, TMEM44, KIAA1958, LRRC3-DT, TMEM150B, ENSG00000280006, RNU6-1183P, TPX2, RNA5SP334, GLI2, NGEF, TENT5A, ENSG00000232675, GNRHR2P1, ENSG00000272894, PSMB10,
RPS12P10, TEAD2, C10orf95-AS1, MIR4271, ENSG00000248408, ENSG00000228293, NEUROG3, COX20, XKR9, AC079866.2, SUPT20HL2, BCL11A, ENSG00000259755, ENSG00000219784, ENSG00000231017, IGHV4-34, MAP2K5, AC015917.2, ANKRD36, ENSG00000139656, OR4A47, DECR1, AC020663.3, GABRR1, RSL1D1,
AC093010.3, AL353801.3, RB1, SFTPA1, LINC02846, OOEP-AS1, IRX4, ENSG00000239435, CRB1, AC006042.1, AL359237.1, LINC02192, ENSG00000279348, ARHGAP39, KHDC1-AS1, SPTSSB, ENSG00000259579, ENSG00000213721, TAOK1, TAAR4P, IFI27, EPHA8, SNORD115-2, AL136309.4, SPAG9,
MICU2, KCNQ5, TMEM217, RPL7P23, NDE1P2, HMHB1, WSPAR, RNASEH1P1, ENSG00000283354, GPR142, AC021594.1, RPL23AP36, FAM221A, ENSG00000280032, SPATA25, ENSG00000204399, CHP1, MYLIP, SEC61A1, SLPI, SHLD2, ST3GAL1, ENSG00000254842, HPDL, RNA5S11,
TAF9, UPP1, RBM26-AS1, RN7SL336P, LOC100422418, TCF20, LINC-PINT, MTCO3P15, ENSG00000253467, OR4F4, RNU6-241P, CSPG5, ENSG00000251317, CELA3B, AGAP3, TRAF6, RPS3P2, AC027514.2, RPL21P81, CCDC77, ENSG00000270917, LINC02739, ACKR1, ENSG00000237439, TRBJ2-2,
AC069437.1, AC087071.2, SPCS2P1, ENSG00000224490, ALKBH4, SEC14L2, ENSG00000251131, ENSG00000248458, ENSG00000231169, MMP20-AS1, GOLGA8M, SOD3, ALG13, NME1-NME2, MIR34C, LOC124900304, MIR3197, AC022150.1, ADGRF1, LOC105372738, GSTA3, MIR602, RNU6-12P, DPPA4P2, FGFR4

Factor: AR (androgen receptor)
